Organism: Homo sapiens
Source: miEAA, GO Annotations indirect mature

microRNAs (39):
hsa-miR-520g-3p, hsa-miR-6747-3p, hsa-miR-5089-5p, hsa-miR-1234-3p, hsa-miR-520a-3p, hsa-miR-106a-5p, hsa-miR-4731-5p, hsa-miR-520d-3p, hsa-miR-520c-3p, hsa-miR-6506-5p, hsa-miR-619-5p, hsa-miR-302e, hsa-miR-186-3p, hsa-miR-373-3p, hsa-miR-526b-3p, hsa-miR-586, hsa-miR-20a-5p, hsa-miR-758-3p, hsa-miR-19a-3p, hsa-miR-20b-5p, hsa-miR-106b-5p, hsa-miR-512-3p, hsa-miR-150-5p, hsa-miR-93-5p, hsa-miR-520h,
hsa-miR-302c-3p, hsa-miR-302d-3p, hsa-miR-7107-5p, hsa-miR-8087, hsa-miR-302a-3p, hsa-miR-17-5p, hsa-miR-5589-5p, hsa-miR-372-3p, hsa-miR-520b-3p, hsa-miR-6778-3p, hsa-miR-519d-3p, hsa-miR-520e-3p, hsa-miR-302b-3p, hsa-miR-1228-3p

microRNA set: response to cGMP (GO:0070305)
